Thermogenesis
Rattus norvegicus, miEAA, KEGG mature

microRNAs (14):
rno-let-7a-5p, rno-miR-101b-3p, rno-miR-107-3p, rno-miR-145-5p, rno-miR-181a-5p, rno-miR-181c-5p, rno-miR-19b-3p, rno-miR-200a-3p, rno-miR-214-3p, rno-miR-24-3p, rno-miR-27a-5p, rno-miR-338-3p, rno-miR-34a-5p, rno-miR-350
